contractile actin filament bundle assembly
Rattus norvegicus, Gene Ontology annotations

Assembly of actin filament bundles in which the filaments are loosely packed (approximately 30-60 nm apart) and arranged with opposing polarities; the loose packing allows myosin (usually myosin-II) to enter the bundle.

Identifier: GO:0030038
Parent terms: is a actin filament bundle assembly
Child terms with annotated genes: stress fiber assembly (21)
Aspect: biological process
Evidence codes: ISO sequence orthology

Genes annotated directly (1):
- Srf (serum response factor): acts upstream of or within, ISO

Further genes annotated to more specific terms (20):
Luzp1, Sorbs1, Phactr1, Spag6l, Fhdc1, Arrb1, Myl9, Cul3, Zeb2, Kctd13, Pdlim1, Zyx, Rhoa, Eln, Itgb5, Src, Ptk2b, Fam171a1, Dnm2, Tnfaip1
